# ppp2r5e

Organism: Homo sapiens
Source: Harmonizome dataset GeneRIF Biological Term Annotations
Set type: biological term
Association: gene-biological term associations from literature-supported statements describing functions of genes
Measurement: association by literature curation

protein phosphatase 2, regulatory subunit B', epsilon isoform. The protein encoded by this gene belongs to the phosphatase 2A regulatory subunit B family. Protein phosphatase 2A is one of the four major Ser/Thr phosphatases, and it is implicated in the negative control of cell growth and division. It consists of a common heteromeric core enzyme, which is composed of a catalytic subunit and a constant regulatory subunit, that associates with a variety of regulatory subunits. The B regulatory subunit might modulate substrate selectivity and catalytic activity. This gene encodes an epsilon isoform of the regulatory subunit B56 subfamily. Multiple transcript variants encoding several different isoforms have been found for this gene. [provided by RefSeq, Aug 2013] (NCBI Entrez Gene Database, 5529)

Genes (3):
- MIR23A (microRNA 23a)
- PPP2R1A (protein phosphatase 2 scaffold subunit Aalpha)
- PPP2R5E (protein phosphatase 2 regulatory subunit B'epsilon)
